Disease: biotinidase deficiency
Species: Homo sapiens
Database: GenCC gene-disease validity submissions
Identifier: MONDO:0009665

Genes (1):
- BTD (biotinidase): definitive (autosomal recessive, Ambry Genetics); definitive (autosomal recessive, ClinGen) PMID:15776412 PMID:22698809; strong (autosomal recessive, Labcorp Genetics (formerly Invitae)) PMID:253260 PMID:20083419; definitive (autosomal recessive, Myriad Women's Health); 4 more
